Organism: Homo sapiens
Source: KEA3, NetworKIN library
Content: substrates predicted by NetworKIN

Predicted substrates (87):
AATF ACTN2 ACTN4 ADCY3 ADCY8 APBA1 ARAF ATF1 ATF4 CACNG2 CALM3 CAMK1D CAMK2B CAMK2D CDC25C CHAT CHRNA4 CHRNA7 CNKSR2 CREB1 CTNND2 CYP2E1 DMD EGFR EPB41L1
EPB41L2 ERBB2 FLNA FOS GRIA1 GRIA2 GRIA4 GRIK1 GRIN2A GRIN2B GRM1 GRM3 HDAC4 HOMER3 HRAS ITGB1BP1 ITPKA KCNJ1 KCNJ13 KCNJ3 KCNMB4 KCNQ2 KIF17 LRRC7 MAP2
MAPK1 MAPK3 MYLK MYO5A NCAM1 NEFL NME1 NOS1 NOS1AP PDE3A PIN4 PLCB1 PLCB2 PLCB3 PPP1CB PPP1CC PPP1R12A PPP3CA PRKACA PRKAR2A PVALB RASGRF1 RASGRF2 RPH3A RRAD
RYR1 RYR2 SMAD2 SMAD3 SPR SRC SRP72 STAT1 SYN1 TH TIAM1 USP19

Kinase: CaMKIIgamma
